# RKO LARGE INTESTINE

Organism: Homo sapiens
Source: Enrichr library Cancer Cell Line Encyclopedia
Set type: genes highly expressed in a cancer cell line relative to other lines
Resource: https://portals.broadinstitute.org/ccle/home

Genes (217):
FAM47A, GCFC2, SSNA1, SH3BP5L, H4C7, TAF13, C8orf76, ZNF891, ZNF473CR, ZNF684, MRPL13, ENTPD7, IL17RE, LOC90834, SNAPC4, AMELX, ZMYND15, DLG4, IPPK, CAPRIN2, LOC283547, SGIP1, LOC286467, CYP2A7, PRPF39,
ERI2, ESF1, LOC100129104, SRFBP1, WDR90, CDH20, C2CD2, MRPS18C, SNHG7, ANKRD31, DGCR8, LOC284395, NUDCD1, HTR1A, FAM209B, HSPA14, H2BC13, KCNRG, DPH7, HGF, FLNB-AS1, C1D, CRLS1, DCAF13, TTPA,
JKAMP, MRRF, ACER1, ZPBP, GPR78, IL7, ZNF672, LOC100130938, KRTAP4-8, LTK, MT1M, SNORA74A, ZNF883, LOC149086, ARHGAP27P1, BCL2A1, DCAF4L1, DPH3P1, CD68, LOC100507568, MAPKAP1, TAF5L, LYZL4, SEMA7A, OXSM,
NDUFAF6, DNLZ, ST6GALNAC6, TAS2R41, LOC100505841, MAP1LC3C, KRTAP4-9, XRCC2, MRPL50, FBXW2, INPP5E, LENEP, DNAAF11, RSPH4A, LOC200261, COL27A1, RIDA, NEMP2, C9orf78, KRR1, FAM204A, GCNT7, LOC728485, UQCRB, TMEM70,
TMEM145, KRTAP7-1, LOC100189589, HSD17B1, NDUFAF5, LINC-PINT, ZNF442, LYG1, GTPBP10, C22orf31, OCLM, LDHAL6B, LINC00482, LOC100506874, AXDND1, TTN, C1orf52, LOC100127891, PRR22, PP2D1, SUN3, LOC100652980, LOC100505658, KMT2E-AS1, OTUD6B,
GK2, LOC100652912, DMRT2, LRRC55, PHF5A, GPR45, MUC12, MSH4, TRAPPC13, ARL9, LOC100505562, ADTRP, LOC100289361, MAMDC4, LINC01599, MED31, LOC100132618, MTBP, TMEM74B, LOC100505718, ELOC, PAXX, DGKG, ZNF283, ST6GALNAC4,
GIN1, LAIR2, ZFP37, ANKRD19P, LOC100506226, MIGA2, MIF-AS1, LOC144817, LOC100272217, PPM1J, MGC14436, LINC02878, ZNF438, USF1, XK, RAB12, ABITRAM, MGC34800, PTRH1, NTMT1, SEPTIN4, CFAP54, MPP3, ZNF707, CFAP47,
ZNF556, CMTR2, LOC100507321, LOC100506070, IGHV4-34, HES7, OPLAH, LOC642924, COPS4, MRPL41, FEZ2, LOC100507058, CCDC190, C3orf62, TEFM, LOC100507065, REXO4, COMMD5, LOC255025, HCG9, DRD3, DDX31, ASB6, TRMT44, ZMYND19,
SEMA3D, LOC286135, ANKRD23, LOC152225, CD274, IQCF2, H4C4, FLJ35946, ZNF366, MRGPRX1, GPR75, PUS7L, RAD9B, SNORA68, ZNF474, LINC00460, ZNF32-AS3
